Organism: Danio rerio
Source: Alliance of Genome Resources disease annotations
Evidence codes: IEA electronic annotation

Associated genes (50):
- alx4a (ALX homeobox 4a): marker via orthology, IEA based on ALX4 (Hsa)
- alx4b (ALX homeobox 4b): marker via orthology, IEA based on ALX4 (Hsa)
- apc (APC regulator of WNT signaling pathway): implicated via orthology, IEA based on APC (Hsa)
- apoc1 (apolipoprotein C1): marker via orthology, IEA based on APOC1 (Hsa)
- arid1aa (AT-rich interaction domain 1Aa): marker via orthology, IEA based on ARID1A (Hsa)
- arid1ab (AT-rich interaction domain 1Ab): marker via orthology, IEA based on ARID1A (Hsa)
- cat (catalase): marker via orthology, IEA based on CAT (Hsa)
- cd44a (CD44 molecule (IN blood group) a): implicated via orthology, IEA based on CD44 (Hsa)
- cd44b (CD44 molecule (IN blood group) b): implicated via orthology, IEA based on CD44 (Hsa)
- cdk12 (cyclin dependent kinase 12): marker via orthology, IEA based on CDK12 (Hsa)
- gpx1a (glutathione peroxidase 1a): marker via orthology, IEA based on GPX1 (Hsa)
- gpx1b (glutathione peroxidase 1b): marker via orthology, IEA based on GPX1 (Hsa)
- gpx4a (glutathione peroxidase 4a): marker via orthology, IEA based on GPX4 (Hsa)
- gpx4b (glutathione peroxidase 4b): marker via orthology, IEA based on GPX4 (Hsa)
- hnrnpa0a (heterogeneous nuclear ribonucleoprotein A0a): marker via orthology, IEA based on HNRNPA0 (Hsa)
- hnrnpa0b (heterogeneous nuclear ribonucleoprotein A0b): marker via orthology, IEA based on HNRNPA0 (Hsa)
- hnrnpa0l (heterogeneous nuclear ribonucleoprotein A0, like): marker via orthology, IEA based on HNRNPA0 (Hsa)
- il1b (interleukin 1, beta): marker via orthology, IEA based on IL1B (Hsa)
- il6 (interleukin 6 (interferon, beta 2)): marker via orthology, IEA based on IL6 (Hsa)
- irf1a (interferon regulatory factor 1a): implicated via orthology, IEA based on IRF1 (Hsa)
- irf1b (interferon regulatory factor 1b): implicated via orthology, IEA based on IRF1 (Hsa)
- kmt2d (lysine methyltransferase 2D): implicated via orthology, IEA based on KMT2D (Hsa)
- map2k4a (mitogen-activated protein kinase kinase 4a): marker via orthology, IEA based on MAP2K4 (Hsa)
- map2k4b (mitogen-activated protein kinase kinase 4b): marker via orthology, IEA based on MAP2K4 (Hsa)
- mapk14a (mitogen-activated protein kinase 14a): marker via orthology, IEA based on MAPK14 (Hsa)
- mapk14b (mitogen-activated protein kinase 14b): marker via orthology, IEA based on MAPK14 (Hsa)
- mhc2daa (major histocompatibility complex class II DAA gene): implicated via orthology, IEA based on HLA-DQA1 (Hsa)
- mhc2dga (major histocompatibility complex class II DGA gene): implicated via orthology, IEA based on HLA-DQA1 (Hsa)
- plce1 (phospholipase C, epsilon 1): implicated via orthology, IEA based on PLCE1 (Hsa)
- pmepa1 (prostate transmembrane protein, androgen induced 1): marker via orthology, IEA based on PMEPA1 (Hsa)
- ptpn13 (protein tyrosine phosphatase non-receptor type 13): marker via orthology, IEA based on PTPN13 (Hsa)
- ptpra (protein tyrosine phosphatase receptor type A): marker via orthology, IEA based on PTPRA (Hsa)
- ptprz1a (protein tyrosine phosphatase receptor type Z1a): marker via orthology, IEA based on PTPRZ1 (Hsa)
- ptprz1b (protein tyrosine phosphatase receptor type Z1b): marker via orthology, IEA based on PTPRZ1 (Hsa)
- rac1a (Rac family small GTPase 1a): marker via orthology, IEA based on RAC1 (Hsa)
- rac1b (Rac family small GTPase 1b): marker via orthology, IEA based on RAC1 (Hsa)
- rnaset2 (ribonuclease T2): marker via orthology, IEA based on RNASET2 (Hsa)
- rtel1 (regulator of telomere elongation helicase 1): implicated via orthology, IEA based on RTEL1 (Hsa)
- si:busm1-194e12.8 (si:busm1-194e12.8): implicated via orthology, IEA based on HLA-DQA1 (Hsa)
- slc7a5 (solute carrier family 7 member 5): marker via orthology, IEA based on SLC7A5 (Hsa)
- stat1a (signal transducer and activator of transcription 1a): marker via orthology, IEA based on STAT1 (Hsa)
- stat1b (signal transducer and activator of transcription 1b): marker via orthology, IEA based on STAT1 (Hsa)
- stat5a (signal transducer and activator of transcription 5a): marker via orthology, IEA based on STAT5A (Hsa), STAT5B (Hsa)
- stat5b (signal transducer and activator of transcription 5b): marker via orthology, IEA based on STAT5A (Hsa), STAT5B (Hsa)
- stat6 (signal transducer and activator of transcription 6, interleukin-4 induced): marker via orthology, IEA based on STAT6 (Hsa)
- tp53 (tumor protein p53): implicated via orthology, IEA based on TP53 (Hsa)
- ubr5 (ubiquitin protein ligase E3 component n-recognin 5): implicated via orthology, IEA based on UBR5 (Hsa)
- xpo1a (exportin 1 (CRM1 homolog, yeast) a): marker via orthology, IEA based on XPO1 (Hsa)
- xpo1b (exportin 1 (CRM1 homolog, yeast) b): marker via orthology, IEA based on XPO1 (Hsa)
- zgc:123107 (zgc:123107): implicated via orthology, IEA based on HLA-DQA1 (Hsa)

Further genes annotated to more specific terms (13):
- itgb5 (integrin subunit beta 5)
- si:dkey-30c15.12 (si:dkey-30c15.12)
- itgb3b (integrin subunit beta 3b)
- cdh1 (cadherin 1, type 1, E-cadherin (epithelial))
- itgb1b.2 (integrin, beta 1b.2)
- gli1 (GLI family zinc finger 1)
- itgb1b.1 (integrin, beta 1b.1)
- itgb3a (integrin subunit beta 3a)
- itgb1a (integrin subunit beta 1a)
- smo (smoothened, frizzled class receptor)
- xrcc1 (X-ray repair complementing 1)
- itgb6 (integrin subunit beta 6)
- itgb1b (integrin subunit beta 1b)

Disease: gastric adenocarcinoma
A stomach carcinoma that derives from epithelial cells of glandular origin.
Identifier: DOID:3717
Synonyms: adenocarcinoma of stomach; cancer of stomach, adenocarcinoma; stomach adenocarcinoma
Parent terms: is a adenocarcinoma; is a stomach carcinoma
Child terms with annotated genes: gastric papillary adenocarcinoma (2); gastric diffuse adenocarcinoma (10); gastric cardia adenocarcinoma (1); gastric tubular adenocarcinoma (2)
